Gene set: NCI-H596
Species: Homo sapiens
Database: Harmonizome dataset COSMIC Cell Line Gene Mutation Profiles
Description: Human lung adenosquamous carcinoma cell line; derived in 1983 from a tumor mass in the chest wall of a patient with adenosquamous carcinoma of the lung. (BRENDA Tissue and Enzyme Source Ontology, BTO_0002209)
Set type: cell line
Association: gene-cell line associations by mutation of gene in cell line
Measurement: gene mutation by data aggregation

Genes (484):
SGPP1 NAV1 STAT6 NSL1 ALKBH1 SRSF4 ZNF664 MRGPRX4 CENPC GON4L ERCC5 SRGAP1 CCDC85A SDK2 SFTPA2 RIT2 SIN3A ABCC10 COMP SHANK1 ATF2 NKD1 PNMA1 DYNC1H1 RNF32
RFC1 LRP1B HYOU1 TRPM6 MEN1 PKP1 EIF2D TUBB FUT6 KNTC1 FMNL3 TMEM123 OVCH1 ZNF655 SH2B2 NALCN HSD3B2 PPFIA4 OR2B6 KIF21A ACAD10 SUPT6H SERPINE2 PCSK9 TUT7
MKI67 TOGARAM2 CACNA2D1 SNRPB ATAD3C INKA2 FGD6 OR12D3 PAM OR9A4 FZR1 CARD6 UGDH AKAP9 NFIL3 ENGASE TINF2 GUCY2C COL6A6 ADGRB2 CLPTM1L PRKCG CHST6 SLC68A1 VPS33A
ZNF229 UTRN GPRIN1 SLC45A1 FEZF1 NEMP1 XRRA1 STARD9 PTPN12 ZBBX GPR55 LARP1 GOLGB1 CCDC110 PRPF40A ENO2 SLC66A2 RYR2 HTR1E RB1 TMEM81 SDK1 ZNF516 TSKS ALPK3
POLQ ACTG1 ADRA1A RBL1 MTBP PF4 THSD4 TAP1 OBSCN ZNF507 NMT2 PRRC2C WDR1 RMI1 MAST4 FMO2 OR2T5 EPG5 BMPR1A CBFB GYG1 ADD1 NDST4 MYO7B WDFY4
PZP STK32B REXO1 LARP4B TECTB DNAH17 ZBTB46 LRRC49 PCDHGA5 TM6SF1 NSD1 MYO5B SREK1 ZNF880 NIPAL2 MED14 MED13 FAM184A KLHL41 FAM186B TYW1 NPTXR GH1 MGAT4C MRPL45
TPD52 SC5D NUP205 SNTA1 BCL7B ENPP4 ZEB1 EAF2 CRACR2A ERCC8 ARHGAP10 SLC43A3 VWA3B IKZF2 GMDS ZBTB40 PHF24 LIMCH1 SLC12A2 KCNH1 ADGRB3 DENND2B MEIS3 SLC7A9 BIRC7
FSTL4 DLG3 CLEC7A RAB3GAP2 HNF4A TOP1 HSD17B11 CMTR2 MUC5AC ZNF404 LYST EXOSC9 THSD7B FBN2 ASPH SLC6A19 DAB2IP PPM1K PTPN23 JMJD1C SYNE1 RANBP2 NEUROG3 CBLN3 TNC
TACC3 TP53 SLC30A9 EAF1 EXD1 ATP2C2 EFTUD2 RFC4 NRDC TRADD NUFIP1 MAGEC1 ANKRD36C THSD7A ATP8A1 CHD6 PLXNA4 ETF1 DNAH9 SRPK3 SCRIB EIF5B MROH2A RAB33B OR51G2
BLM SPG11 FAM81B DHX57 ENTPD4 LRP5 ADH1A LCE2D KCNK5 FAT3 GEMIN5 LYAR FBXL2 PCDHB13 NKX6-3 FERMT2 IWS1 SIPA1L3 UHRF2 RABL6 ZNF831 ST6GALNAC6 VPS13A BAHCC1 HABP4
KCNH7 SH3PXD2A SETBP1 PCDHB18P ARHGAP33 KCMF1 OR6Y1 ERN1 BEX4 ZNF441 ZCCHC10 MUC16 EIF3I LRRC30 USH2A ZNF254 REM2 ECEL1 ADGRE2 HSP90AA1 LILRA5 MUC19 INTS1 PAPOLG USP6NL
NDST3 GRAMD4 LRP1 POLE3 OR2F1 ZNF710 OSBPL9 CEP290 HTT CCDC82 DSG3 SULT1C2 ALAS2 RUNX1T1 ALDH3B2 MNDA PWWP2B ANKRD34A BRIP1 SYNJ1 HEG1 FHOD3 CYP4V2 NLRP4 OR2L3
KCNQ3 ZNF543 DROSHA ERBIN PTPRZ1 TRPS1 PRUNE2 VWF RBM6 MAP2K3 GCK NEU3 IER5L SYT13 PRRC2A GTF2H4 LPCAT1 SEC16A ARPC2 IL6R COL26A1 OSBPL2 SLC4A5 MET TSHR
DGKD AGXT ANK3 SLC6A11 MYH4 LCMT2 GALNT4 SBNO1 LCTL MYO5A CCAR1 MAGEB18 ZNF28 COQ2 ABCA5 KIF2C COL25A1 LHX4 MGAT3 TASOR MOCOS JAZF1 WDFY1 RABGAP1 SALL1
PCDHGA6 SLC2A9 FFAR3 DDX54 ZNF530 SELPLG RPUSD3 UGT2B10 AJAP1 SCN2A ATG12 AFF2 BTD IFNA2 ELOA3P IL18RAP IGSF3 BIRC6 PIK3CA INO80 EXOC3 LRRN1 AKR1C4 KDM8 QRICH1
CDK5RAP2 ANKFN1 POLA2 EXOC1 NWD2 SNCAIP ASPA PRMT8 CRNKL1 RELCH TPSG1 KCNJ12 DIP2C ZNF875 RUSC2 RYR1 ZNF667 IL12RB1 DPP4 PNPLA3 TGFBR2 RAPGEF2 ACSL3 ARFGEF3 PTPMT1
VCL PARG LTK APCDD1L HDAC8 TMPRSS11A ZNF527 CNGB3 KATNIP TRAK1 LRRC1 CTDP1 B3GNT8 ZNF208 ADCYAP1R1 GPR45 AMDHD2 DHX40 ZNF100 CAMK1 TTC17 TRAF2 CPT2 SLIT3 CA4
FRG2 CHPF CHD1L LONRF3 CEP78 PAPLN FOXC1 SH3BGRL2 VPS39 NLRP12 SOX4 SGSM2 MUC5B CP TIMM17A TRIM25 MAPK8 RPGRIP1L KANK1 LOXHD1 KPNA4 PPP2R2B BAZ2B AFF1 AQR
SH3GL1 PARP6 JPH1 ZNF71 SCAPER UBC DNM3 VSIG4 ADRA2B HECW1 ADGRB1 TPTE2 INSR ZBTB10 PUF60 VWA5A GCN1 PRND MAN2B1 KMT2D IFNA6 NLRP9 OTUB2 ZMYM6 ADCY7
ADGRL2 IGHMBP2 ZNF382 NMT1 ZNF814 RGS12 CDC42BPB SNX1 ADAMTSL2
